Barber-Say syndrome
Homo sapiens, Alliance of Genome Resources disease annotations

A syndrome characterized by d by the association of excessive hair growth (hypertrichosis), papery thin and fragile (atrophic) skin, outward turned eyelids (ectropion) and a large mouth (macrostomia). It is that has material basis in heterozygous mutation in the TWIST2 gene on chromosome 2q37.

Identifier: DOID:0060549
Synonyms: BBRSAY; BSS; hypertrichosis, atrophic skin, ectropion, and macrostomia
Parent terms: is a syndrome; is a hypertrichosis; is a eyelid disease; is a Skin Abnormalities; is a Hypertelorism; is a Hirsutism; is a Macrostomia
Evidence codes: IAGP association of genotype and phenotype

Associated genes (1):
- TWIST2 (twist family bHLH transcription factor 2): implicated, IAGP
